Organism: Homo sapiens
Source: RegNetwork

Targets (4):
KAT2B, MBD2, MBD3, SMAD2

Regulator: GATAD2B (GATA zinc finger domain containing 2B)
